Skin Epidermis Development (GO:0098773)
Homo sapiens, Enrichr library GO Biological Process 2026

Set type: genes annotated to a Gene Ontology biological process
Resource: http://www.geneontology.org/

Genes (24):
- ABCA12 (ATP binding cassette subfamily A member 12)
- ALOX12 (arachidonate 12-lipoxygenase, 12S type)
- ALOX12B (arachidonate 12-lipoxygenase, 12R type)
- ALOXE3 (arachidonate epidermal lipoxygenase 3)
- CFAP100 (cilia and flagella associated protein 100)
- CLDN1 (claudin 1)
- CLDN4 (claudin 4)
- CYSRT1 (cysteine rich tail 1)
- DLL1 (delta like canonical Notch ligand 1)
- DSC1 (desmocollin 1)
- DSG1 (desmoglein 1)
- FA2H (fatty acid 2-hydroxylase)
- FLG (filaggrin)
- FLG2 (filaggrin 2)
- GATA6 (GATA binding protein 6)
- HRNR (hornerin)
- IL18 (interleukin 18)
- KDF1 (keratinocyte differentiation factor 1)
- KRT16 (keratin 16)
- LSR (lipolysis stimulated lipoprotein receptor)
- SFN (stratifin)
- TMEM79 (transmembrane protein 79)
- TP63 (tumor protein p63)
- UGCG (UDP-glucose ceramide glucosyltransferase)
